Organism: Danio rerio
Source: Gene Ontology annotations
Aspect: biological process
Evidence codes: IBA biological aspect of ancestor; IEA electronic annotation; ISS sequence or structural similarity

Genes annotated directly (4):
- slc11a2 (solute carrier family 11 member 2): involved in, IEA
- slc39a14 (solute carrier family 39 member 14): involved in, ISS
- si:ch211-254p10.2 (si:ch211-254p10.2): involved in, IEA
- slc40a1 (solute carrier family 40 member 1): involved in, IEA; IBA

Further genes annotated to more specific terms (4):
abcb6a, abcb7, slc25a28, abcb6b

GO term: iron ion transmembrane transport
A process in which an iron ion is transported from one side of a membrane to the other by means of some agent such as a transporter or pore.
Identifier: GO:0034755
Synonyms: iron ion membrane transport; transmembrane iron transport
Parent terms: is a iron ion transport; is a monoatomic cation transmembrane transport
Child terms with annotated genes: heme transmembrane transport (2); iron import into the mitochondrion (1); iron-sulfur cluster transmembrane transport (1)
